# lysosome fission

Organism: Bos taurus
Source: Gene Ontology annotations
Aspect: biological process
Evidence codes: IEA electronic annotation; ISS sequence or structural similarity

The process by which lysosomes undergo budding and fission to maintain their steady-state number, shape, size, composition and function, and to accomplish regeneration.

Genes annotated directly (1):
- MROH1 (maestro heat like repeat family member 1): involved in, ISS; IEA

Identifier: GO:0170064
Parent terms: is a organelle fission
